Organism: Homo sapiens
Source: Enrichr library CCLE Proteomics 2020
Set type: proteins with high abundance in a cell line or tissue by mass spectrometry
Resource: https://portals.broadinstitute.org/ccle

Genes (744):
ABHD17C, ABLIM2, ABR, ABRAXAS2, ACAD10, ACADS, ACADVL, ACBD5, ACE, ACSF3, ACSL5, ACSS2, ACY1, ADAP1, ADD3, ADIPOR2, ADIRF, AFDN, AFG3L2, AFTPH, AGO2, AGPAT2, AGPAT5, AGR3, AHNAK,
AIFM2, AKAP1, ALDH1L1, ALG3, ANKRD12, ANKRD20A1, ANKS4B, ANP32A, ANXA3, ANXA4, AOC1, AP1AR, API5, APOBR, ARFGEF3, ARFIP1, ARHGAP27, ARHGAP32, ARHGEF12, ARHGEF16, ARHGEF5, ARID5A, ASL, ATE1, ATG5,
ATP12A, ATP1A1, ATP1A3, ATP1B1, ATP5F1D, ATP5IF1, ATP5MJ, ATP5MK, ATP5PB, ATP5PF, ATP6V1C1, AXIN1, AZGP1, B2M, B3GNT3, BAIAP2L2, BCAR1, BCAS1, BCL2L15, BCR, BIN1, BKGD, BLOC1S6, BOLA1, BORA,
BRD9, BRWD3, BSDC1, BTD, C17orf75, C19orf33, C1orf116, C1orf174, C1QBP, C2CD5, CA12, CA9, CAB39, CALB2, CALM2, CALML3, CALML4, CAMSAP3, CAPN15, CAPN2, CAPN5, CARD19, CARMIL1, CASK, CASP6,
CAST, CC2D1A, CCDC174, CCNY, CCS, CCSER2, CD46, CD55, CD9, CDA, CDC26, CDC42BPB, CDC42EP1, CDC42EP2, CDC42EP4, CDC42SE2, CDH1, CDH17, CDK5RAP3, CEACAM5, CEACAM6, CEACAM7, CEMIP, CEP170B, CEP43,
CEP76, CES2, CETN2, CFAP100, CHCHD4, CHKB, CHLSN, CHMP1B, CHMP2A, CHMP4B, CHMP4C, CHMP5, CHTOP, CIAO2A, CIB1, CISD1, CLCN3, CLDN7, CLEC2D, CLINT1, CLK3, CLN3, CLTB, CLTCL1, CMBL,
CNNM2, CNNM4, COA3, COA4, COA6, COG2, COG4, COG5, COG7, COG8, COLEC11, COPA, COPB1, COPB2, COPG1, COQ8A, COX4I1, COX5A, COX5B, COX6B1, COX6C, CPLX1, CPT1A, CRAT, CRYBG1,
CRYL1, CT47A1, CTDSP1, CTNNBIP1, CTTN, CYB5B, CYFIP1, CYFIP2, CYP2S1, DAP, DARS1, DAZAP2, DBI, DDAH1, DDR1, DDX54, DDX60, DENND4C, DEPTOR, DHRS7, DHRS7B, DHX15, DHX38, DNM2, DOCK1,
DOP1B, DPEP1, DPP4, DPP8, DRAM2, DRG2, DSC2, DSG2, E2F8, EEF1B2, EFL1, EFNB1, EHHADH, EIF2S2, EIF4EBP1, EIF5, ELAPOR1, ELF3, ELMO3, ENTPD8, EPB41L2, EPCAM, EPHB2, EPHX2, EPS8L3,
ESPN, ETHE1, EWSR1, EXOC3, F10, F2RL1, FAAH, FABP1, FAM120A, FAM162A, FAM89A, FANCI, FASTKD1, FAU, FBLIM1, FCGBP, FCSK, FDX2, FERMT1, FGGY, FLNB, FOSL2, FUNDC1, GADD45GIP1, GALE,
GALK2, GALM, GALNT16, GALNT3, GAR1, GATC, GBF1, GFPT1, GGACT, GGT6, GHITM, GLCE, GLOD4, GMDS, GNPNAT1, GOLM1, GON7, GORASP2, GPA33, GPI, GPR161, GPX2, GRAMD4, GRN, GSDMB,
GSTK1, GSTT1, GSTT2, GTPBP6, H1-3, H3C15, H4C1, HAAO, HAND2, HDDC3, HDGF, HEBP2, HECTD3, HEPH, HINT3, HIPK1, HMGCL, HMGCS2, HMGN4, HOOK2, HP1BP3, HPCAL4, HSBP1, HSD17B12, HSPE1,
IARS1, IFT43, IFT46, IFT88, IL1RN, IMPA2, IMPACT, INF2, INPP5K, IQGAP2, IRF6, IRF9, IRS2, ISCA2, IST1, ITFG2, ITGA6, ITGB4, ITPK1, JAG1, JAGN1, JAK3, KALRN, KATNA1, KCNH1,
KDM5C, KHNYN, KIAA0319L, KIAA0930, KIAA1217, KIAA1671, KIAA2013, KLF5, KLHDC3, KRCC1, KRTCAP3, KXD1, L1TD1, LAD1, LAMTOR5, LARP1B, LASP1, LCN2, LDHD, LETM1, LGALS3, LGALS3BP, LGALS4, LIMK2, LLGL2,
LLPH, LMTK2, LPCAT4, LRBA, LRG1, LRP11, LRPPRC, LRRFIP2, LSM5, LSR, MAIP1, MAN2A1, MAN2A2, MAOA, MAP2K3, MAP7, MAPK3, MAPK6, MAPKAPK5, MARCKS, MARK1, MARK2, MAST4, MAVS, MB,
MBLAC1, MBP, MCEE, MCFD2, MED19, METTL21A, MFSD1, MGST1, MGST2, MICAL2, MID1IP1, MINK1, MISP, MKS1, MLEC, MLKL, MLPH, MLYCD, MPI, MPST, MRNIP, MRPL20, MRPL21, MRPL22, MRPL34,
MRPL35, MRPL40, MRPL41, MRPL42, MRPL47, MRPL50, MRPL54, MRPL57, MRPS15, MRPS33, MSRB2, MT-ATP6, MT-CO2, MT-ND2, MT1G, MT1L, MTDH, MTFMT, MTFP1, MTIF3, MTM1, MTMR4, MTRFR, MUC13, MUC17,
MUC2, MUC5B, MVP, MYH1, MYH14, MYH15, MYH8, MYL12A, MYL3, MYL6, MYL9, MYO1A, MYO1D, MYO1E, MYO1G, MYO5C, MYO7B, NAA38, NADSYN1, NAT1, NBEAL2, NBL1, NCKAP1, NCR3LG1, NDRG1,
NDRG2, NDUFB2, NEBL, NECTIN3, NEFH, NHERF1, NHSL3, NIBAN2, NINL, NIPSNAP2, NME6, NOL3, NOTCH1, NPDC1, NPNT, NPR2, NQO1, NRK, NTS, NUDT1, NUMB, OAF, OCLN, OMA1, OPLAH,
OSBPL7, OSCP1, PAK4, PALD1, PANK4, PAPSS2, PARP4, PAXX, PCBD1, PCDH1, PCDH19, PCTP, PDCD10, PDGFC, PDXDC1, PEX1, PEX11A, PEX11B, PEX14, PGPEP1, PIK3C2A, PIK3C3, PITX2, PKP2, PKP3,
PLCB3, PLCD3, PLCH1, PLEKHG1, PLEKHG3, PLS1, PNPLA4, PNPO, POC1B-GALNT4, POF1B, POLD4, POLR2F, POLR2I, PPCS, PPP1R11, PPP1R16A, PPP1R1B, PPP2CA, PPP2R5A, PPP2R5C, PRDM10, PRDX5, PREP, PRPSAP2, PRR15L,
PRSS2, PRSS8, PSAP, PSME2, PSTPIP1, PTER, PTGES3, PUDP, PUS1, PXN, PYGB, PYM1, PYROXD1, PYURF, RAB5A, RAB6C, RABL6, RALGAPA2, RAPGEF6, RARS2, RASAL1, RASSF6, RBM47, RCHY1, RELCH,
RFLNA, RILP, RIN1, RIPK3, RMND1, RNF10, RNF126, RNPEP, ROCK2, RPAP1, RPL10A, RPL13, RPL13A, RPL14, RPL18, RPL18A, RPL19, RPL26, RPL28, RPL29, RPL31, RPL32, RPL34, RPL35, RPL37,
RPL6, RPL8, RPLP1, RPLP2, RPS25, RPS26, RPS3A, RPS6KA1, RPS6KA2, RPS8, RRN3, RRP1, RTKN, RWDD1, RYR1, S100A14, S100A16, S100A6, S100P, SARS1, SBF1, SBSPON, SCAMP2, SCOC, SDC1,
SDCBP2, SDF4, SDHAF4, SDHC, SELENBP1, SELENOS, SEPSECS, SERPINB1, SET, SETD3, SFN, SFT2D1, SFXN4, SGPL1, SH3BGRL2, SH3BGRL3, SH3D19, SH3KBP1, SH3RF2, SHB, SHROOM1, SHROOM3, SIPA1L3, SIT1, SLC12A2,
SLC17A5, SLC25A10, SLC25A40, SLC35A1, SLC7A6, SMNDC1, SNAP23, SNX9, SOD1, SOX9, SPINT2, SPR, SPRED1, SPRR1B, SQOR, SRP72, SRRM1, SRXN1, STAM, STAP2, STARD10, STARD5, STK24, STRIP1, STXBP3,
STYK1, SULT1A1, SULT1A3, SUPV3L1, SURF6, SYAP1, SYNRG, TACC2, TARS3, TBC1D22A, TBXAS1, TCEA3, TCF25, TGOLN2, THUMPD1, THUMPD2, TJP3, TKFC, TLE2, TMCO4, TMEM126A, TMEM141, TMEM45B, TMEM59, TMEM87B,
TMPRSS4, TNFRSF10A, TNKS2, TNNC2, TNS4, TNXB, TOMM7, TPD52, TPD52L1, TPRN, TRAF3IP2, TRAPPC11, TRAPPC9, TRIAP1, TRIM2, TRIM6-TRIM34, TRIM67, TSLIG3C, TSPAN1, TSPAN3, TSPAN8, TST, TTC38, TUBA4A, TWF1,
TXLNB, TXN, TXN2, TXNDC17, TXNRD3, UBA52, UBAP2, UBE4A, UCHL3, UFL1, UNC13C, UNC45A, UPF3A, UQCRH, UQCRQ, USH1C, USP30, VAC14, VEGFA, VGLL4, VIL1, VPS28, VPS35, VPS53, VSNL1,
VTN, WASHC2A, WASHC2C, WDFY3, WFDC2, WIPF2, XPO4, YAP1, YBX2, YBX3, ZFAND2B, ZFAND6, ZFP62, ZFYVE19, ZFYVE9, ZMYND11, ZNF239, ZNF503, ZNF703

Gene set: CL34 LARGE INTESTINE TenPx38
